ZNF529 (zinc finger protein 529)
Homo sapiens, ChEA3 tissue library, muscle

Content: genes co-expressed with the factor in samples of this tissue

Co-expressed genes (300):
ZNF891, LRIG2, RP11-9J18.1, SHPRH, ZNF780A, RP11-226E21.4, ZNF493, ZNF506, AGO3, BCLAF3, ZNF765, POLR1HASP, HLA-L, SCAI, ZNF562, TYW5, ZNF347, TIGD1, ZNF382, LINS1, CHRM5, RP11-484L7.2, ZNF280D, ZNF431, TMEM161B,
USP49, ZFP14, ZNF549, SMAD2, HYCC2, DLEU1, RP11-1023L17.1, ANKLE1, ADAM32, RP11-646I6.3, RP11-124L9.2, ZNF383, ZNF37A, CA5B, AC000367.1, ZNF445, ZNF793, CTD-2554C21.2, POU5F2, SSTR2, ZBTB37, CATSPER2, TMC2, ERVW-1, SCG3,
C12orf76, RP11-386I23.1, ZNF546, HELB, AP3B2, SIGLEC10, ZNF527, ZNF44, MTHFD2L, ZNF426, FRRS1L, C2orf92, GOLGA2P5, TPH2, ZNF200, RP11-381O7.3, GLB1L3, NPAP1, FMO5, RP11-453N18.1, ZNF154, WHAMMP3, ZNF26, DDHD1, MACROD2,
BMS1P1, ZNF480, TMEM106B, GTF2IP7, FNTA, MTO1, ZNF605, CECR7, HYKK, CSPG4P12, MAGI2, ZNF674, KRABD5, HSD17B2, TPTE2P2, CLEC2D, LILRA2, RP11-726G1.1, TUNAR, AKR1B15, SPATA6L, ZNF773, LRRC57, EPB41L4A, RPS6KA5,
PDE6A, SERPINA10, NOPCHAP1, CCDC144BP, LILRB4, ZNF8, POC1B, TPRXL, NAIP, CCDC171, B4GALNT2, ZNF660, CEP43, ACSBG1, ZNF19, ZNF814, CCDC30, ZNF675, ZNF345, MAPKAPK5, FAM47E, ZNF470, SLC35F4, CC2D2B, ZNF717,
BAZ2B, ZNF571, KIAA0825, CCDC148, PDE12, ZNF585A, LCLAT1, ZNF611, ALPK1, REL, SSBP2, PRDM5, RPAP2, ABRAXAS1, CLN5, TEX9, CTD-2026D20.3, TTC34, RP11-111M22.2, GK5, CDKL5, MDM4, ALG10B, IKZF3, ATXN3,
VPS13B, FBXO15, SLC35A3, PGBD2, SLC44A3-AS1, RABGAP1L, SNX18P3, CHP2, SZT2, GPALPP1, TRIM52, C4BPB, PLEKHD1, GOLGA2P11, CCDC180, WDR89, ITK, ZNF519, ZNF264, CFAP92, ZNF225, ZNF37BP, PUS7L, ANGEL2, EFHC1,
MBD5, IGFL4, ALG11, MCM9, CROCCP3, RP11-307A17.2, CCSER1, TEX35, ZNF483, DPY19L2P2, EPC1, SULT1C5P, SLC14A2, ACSM2A, CTCFL, FBXO24, ZNF429, GAN, APOL4, UGT1A1, C2orf81, DGCR5, FAM221A, USP8, CAPS2,
SFXN2, INTU, YIPF4, ZDHHC15, KLF8, PLEKHA1, PRDM7, USP37, ZNF440, ZNF430, MTRFR, HINFP, ZBTB25, ZNF713, MMS22L, OLA1P3, KANSL1L, OCLN, SLC35E3, SLFN12L, RBM28, CATSPERB, SCIMP, DNM1P51, ARIH1,
TSPAN19, SCART1, LRCH3, LHFPL5, DELEC1, NAPG, ZNF829, FGF13, SLC27A5, TMEM236, KIR3DX1, MRPL42, CFAP70, MCF2L2, LRRC74B, INTS6, NXNL2, ZNF224, DISP2, PXYLP1, SPEF2, ERVFRD-1, FCRL5, CCDC125, CYB5R4,
BX004987.1, STK33, ANXA13, C12orf60, ZNF736, ZC3H12D, ZNF141, FBXL20, GSTO2, ICE2, NUDT16L2P, TSPAN10, ZNF766, RP11-455G16.1, AC008072.1, EFCAB3, RP11-169L17.3, RP11-507M3.1, F2RL3, RP11-15J10.8, ATP6V0A2, ZNF788P, OR7D2, SFT2D2, EFCAB11,
ZNF121, AC024560.3, MACC1, ZKSCAN3, ZNF670-ZNF695, GALR1, GCSAML, ZNF791, CFAP69, RRN3P1, PATE4, AL023806.1, RP11-515E23.1, ZNF471, TCF23, AK9, ARHGAP15, ATP9B, UNC80, ACSM3, RP11-308D16.2, RP11-526A4.1, CYP4F11, CFLAR, RGR
